Organism: Mus musculus
Source: miEAA, GO Annotations indirect mature

microRNAs (84):
- mmu-let-7a-5p
- mmu-let-7e-5p
- mmu-miR-105
- mmu-miR-106a-5p
- mmu-miR-122-5p
- mmu-miR-124-3p
- mmu-miR-125a-5p
- mmu-miR-125b-5p
- mmu-miR-129-1-3p
- mmu-miR-129-2-3p
- mmu-miR-135a-5p
- mmu-miR-138-5p
- mmu-miR-146a-5p
- mmu-miR-149-5p
- mmu-miR-150-5p
- mmu-miR-15a-5p
- mmu-miR-16-5p
- mmu-miR-17-5p
- mmu-miR-182-5p
- mmu-miR-193a-3p
- mmu-miR-193b-3p
- mmu-miR-19a-3p
- mmu-miR-1b-5p
- mmu-miR-200b-3p
- mmu-miR-200c-3p
- mmu-miR-203-3p
- mmu-miR-207
- mmu-miR-20a-5p
- mmu-miR-21a-3p
- mmu-miR-27a-3p
- mmu-miR-290a-3p
- mmu-miR-290a-5p
- mmu-miR-292a-3p
- mmu-miR-292a-5p
- mmu-miR-296-3p
- mmu-miR-298-5p
- mmu-miR-29a-3p
- mmu-miR-301b-3p
- mmu-miR-3064-5p
- mmu-miR-3065-5p
- mmu-miR-3085-3p
- mmu-miR-3087-3p
- mmu-miR-3097-5p
- mmu-miR-30e-5p
- mmu-miR-3110-5p
- mmu-miR-329-3p
- mmu-miR-342-3p
- mmu-miR-343
- mmu-miR-3470a
- mmu-miR-3471
- mmu-miR-3473c
- mmu-miR-3473d
- mmu-miR-34a-5p
- mmu-miR-351-5p
- mmu-miR-362-3p
- mmu-miR-362-5p
- mmu-miR-375-3p
- mmu-miR-376c-3p
- mmu-miR-377-3p
- mmu-miR-380-3p
- mmu-miR-425-5p
- mmu-miR-466b-3p
- mmu-miR-466c-3p
- mmu-miR-466f-3p
- mmu-miR-466m-3p
- mmu-miR-466o-3p
- mmu-miR-466p-3p
- mmu-miR-466q
- mmu-miR-467a-5p
- mmu-miR-467f
- mmu-miR-484
- mmu-miR-5125
- mmu-miR-5127
- mmu-miR-532-3p
- mmu-miR-541-5p
- mmu-miR-5627-5p
- mmu-miR-665-3p
- mmu-miR-669c-3p
- mmu-miR-674-5p
- mmu-miR-7017-5p
- mmu-miR-709
- mmu-miR-758-3p
- mmu-miR-7a-1-3p
- mmu-miR-7a-2-3p

microRNA set: microglial cell activation (GO:0001774)
